Gene set: Myiasis
Species: Homo sapiens
Database: Harmonizome dataset DISEASES Text-mining Gene-Disease Association Evidence Scores 2025
Description: A parasitic ectoparasitic infectious disease that is caused by parasitic dipterous fly larvae (maggots) feeding on the host's necrotic or living tissue. (Human Disease Ontology, DOID_11080)
Set type: disease
Association: gene-disease associations from automated text-mining of biomedical literature
Measurement: association by text-mining

Genes (21):
IPO13, DDX50, WDR24, CHIT1, CHIA, CRP, PHF24, CRISP2, TMEM86A, ALB, MORN4, PTP4A2, ACR, FAM184B, BICC1, TPPP, HSPA4, PRG2, SAG, NR5A2, C3
